# blood circulation

Organism: Danio rerio
Source: Gene Ontology annotations
Aspect: biological process
Evidence codes: IEA electronic annotation; IMP mutant phenotype

The flow of blood through the body of an animal, enabling the transport of nutrients to the tissues and the removal of waste products.

Genes annotated directly (13):
- abraa (actin binding Rho activating protein a): acts upstream of or within, IMP PMID:22815879
- disp1 (dispatched RND transporter family member 1): acts upstream of or within, IMP PMID:9007249
- ednrab (endothelin receptor type Ab): involved in, IEA
- ednrba (endothelin receptor type Ba): involved in, IEA
- ednrbb (endothelin receptor type Bb): involved in, IEA
- egf (epidermal growth factor): acts upstream of or within, IMP PMID:24262764
- myh11a (myosin, heavy chain 11a, smooth muscle): acts upstream of or within, IMP PMID:26893369
- npc1 (Niemann-Pick disease, type C1): acts upstream of or within, IMP PMID:33722902
- npc2.1 (NPC intracellular cholesterol transporter 2, tandem duplicate 1): acts upstream of or within, IMP PMID:33722902
- rad21a (RAD21 cohesin complex component a): acts upstream of or within, IMP PMID:26420840
- rnf213a (ring finger protein 213a): acts upstream of or within, IMP PMID:27125596
- scube2 (signal peptide, CUB domain, EGF-like 2): acts upstream of or within, IMP PMID:9007249
- shha (sonic hedgehog signaling molecule a): acts upstream of or within, IMP PMID:9007249

Further genes annotated to more specific terms (119):
- plecb (plectin b)
- agtr1a (angiotensin II receptor, type 1a)
- tnni1d (troponin I, skeletal, slow d)
- agtrap (angiotensin II receptor associated protein)
- si:ch211-266g18.10 (si:ch211-266g18.10)
- taf1a (TATA box binding protein (TBP)-associated factor, RNA polymerase I, A)
- oxtra (oxytocin receptor a)
- smyd2b (SET and MYND domain containing 2b)
- gja1b (gap junction protein alpha 1b)
- calhm5.1 (calcium homeostasis modulator family member 5, tandem duplicate 1)
- kcne4 (potassium voltage-gated channel subfamily E regulatory subunit 4)
- lims1 (LIM zinc finger domain containing 1)
- uts2r4 (urotensin-2 receptor 4)
- scfd1 (sec1 family domain containing 1)
- spen (spen family transcriptional repressor)
- alpk2 (alpha kinase 2)
- hbegfb (heparin binding EGF like growth factor b)
- apln (apelin)
- mybpc3 (myosin binding protein C3)
- avpr2ab (arginine vasopressin receptor 2a, duplicate b)
- ccm2 (CCM2 scaffold protein)
- foxc1a (forkhead box C1a)
- icam3 (intercellular adhesion molecule 3)
- itga4 (integrin subunit alpha 4)
- arhgef7b (Rho guanine nucleotide exchange factor 7b)
- pitx2 (paired-like homeodomain 2)
- hs3st1l1 (heparan sulfate (glucosamine) 3-O-sulfotransferase 1-like1)
- myzap (myocardial zonula adherens protein)
- adma (adrenomedullin a)
- plvapb (plasmalemma vesicle associated protein b)
- foxc1b (forkhead box C1b)
- mgat1b (alpha-1,3-mannosyl-glycoprotein 2-beta-N-acetylglucosaminyltransferase b)
- admb (adrenomedullin b)
- urp1 (urotensin-related peptide 1)
- dspa (desmoplakin a)
- htr1aa (5-hydroxytryptamine receptor 1A a)
- ace (angiotensin I converting enzyme (peptidyl-dipeptidase A) 1)
- htr7b (5-hydroxytryptamine (serotonin) receptor 7b)
- cbfb (core-binding factor subunit beta)
- desma (desmin a)
- htr7c (5-hydroxytryptamine (serotonin) receptor 7c)
- tcap (titin-cap (telethonin))
- adgrl2a (adhesion G protein-coupled receptor L2a)
- apex1 (apurinic/apyrimidinic endodeoxyribonuclease 1)
- tpma (alpha-tropomyosin)
- csrp3 (cysteine and glycine rich protein 3)
- vcp (valosin containing protein)
- avpr2aa (arginine vasopressin receptor 2a, duplicate a)
- ccdc80 (coiled-coil domain containing 80)
- src (SRC proto-oncogene, non-receptor tyrosine kinase)
- dnd1 (DND microRNA-mediated repression inhibitor 1)
- gper1 (G protein-coupled estrogen receptor 1)
- nppb (natriuretic peptide B)
- dsc2l (desmocollin 2 like)
- krit1 (KRIT1 ankyrin repeat containing)
- bicd2b (BICD cargo adaptor 2b)
- uts2r5 (urotensin-2 receptor 5)
- slc2a12 (solute carrier family 2 member 12)
- crip2 (cysteine rich protein 2)
- sgcg (sarcoglycan, gamma)
- uts2b (urotensin 2, beta)
- agtr1b (angiotensin II receptor, type 1b)
- rangrf (RAN guanine nucleotide release factor)
- washc5 (WASH complex subunit 5)
- edn3b (endothelin 3b)
- tango2 (transport and golgi organization 2 homolog (Drosophila))
- myot (myotilin)
- sgcd (sarcoglycan, delta (dystrophin-associated glycoprotein))
- adrb3a (adrenoceptor beta 3a)
- myh7 (myosin heavy chain 7)
- uts2a (urotensin 2, alpha)
- adra2c (adrenoceptor alpha 2C)
- ogdha (oxoglutarate dehydrogenase a)
- oxtrb (oxytocin receptor b)
- sra1 (steroid receptor RNA activator 1)
- adra2db (adrenergic, alpha-2D-, receptor b)
- popdc1 (popeye domain cAMP effector 1)
- ankhd1 (ankyrin repeat and KH domain containing 1)
- tnni2a.4 (troponin I type 2a (skeletal, fast), tandem duplicate 4)
- htr7d
- htr7a (5-hydroxytryptamine receptor 7a)
- cmlc1 (cardiac myosin light chain-1)
- si:dkey-63b1.1 (si:dkey-63b1.1)
- nppa (natriuretic peptide A)
- hcn4 (hyperpolarization activated cyclic nucleotide gated potassium channel 4)
- plcb3 (phospholipase C, beta 3 (phosphatidylinositol-specific))
- ccm2l (CCM2 like scaffold protein)
- edn2 (endothelin 2)
- mios (missing oocyte, meiosis regulator, homolog (Drosophila))
- lims2 (LIM zinc finger domain containing 2)
- si:ch211-202p1.5 (si:ch211-202p1.5)
- adm2b (adrenomedullin 2b)
- cryabb (crystallin, alpha B, b)
- tjp2a (tight junction protein 2a (zona occludens 2))
- ogdhb (oxoglutarate dehydrogenase b)
- enpep (glutamyl aminopeptidase)
- septin15 (septin 15)
- mfsd2aa (MFSD2 lysolipid transporter A, lysophospholipid a)
- rbpms2a (RNA binding protein, mRNA processing factor 2a)
- kcnk3a (potassium two pore domain channel subfamily K member 3a)
- hand2 (heart and neural crest derivatives expressed 2)
- nkx2-5 (NK2 homeobox 5)
- pleca (plectin a)
- tnni2b.1 (troponin I type 2b (skeletal, fast), tandem duplicate 1)
- adra1d (adrenoceptor alpha 1D)
- smyd2a (SET and MYND domain containing 2a)
- gnb5a (G protein subunit beta 5a)
- kcnk3b (potassium two pore domain channel subfamily K member 3b)
- bag3 (BAG cochaperone 3)
- lrrc39 (leucine rich repeat containing 39)
- dspb (desmoplakin b)
- strip1 (striatin interacting protein 1)
- nos1 (nitric oxide synthase 1 (neuronal))
- avpr2b.1 (arginine vasopressin receptor 2b, tandem duplicate, 1)
- myh7l (myosin heavy chain 7-like)
- tjp3 (tight junction protein 3)
- bdkrb2 (bradykinin receptor B2)
- acvrl1 (activin A receptor like type 1)
- spx (spexin hormone)

Identifier: GO:0008015
Parent terms: is a circulatory system process
Child terms with annotated genes: regulation of blood pressure (24); regulation of vascular permeability (12); heart contraction (68); blood vessel diameter maintenance (31)
